Organism: Homo sapiens
Source: Enrichr library DisGeNET
Set type: genes associated with a disease
Resource: https://www.disgenet.org

Genes (21):
TICAM1, CX3CR1, IL27RA, OVGP1, CA3, IL6, IL18, ACAN, TNF, IL4, CCR5, HS3ST6, ATR, MDM4, H3-4, CA1, MMP3, ERBB2, PTPRZ1, TMPRSS3, CDH23

Gene set: Pneumoconiosis
